# Congenital anomaly of anterior segment of eye

Organism: Homo sapiens
Source: DisGeNET, all sources
Class: Congenital Abnormality

Score below 0.1, mostly text-mined (9):
FOXC1, PAX6, EYA1, FOXE3, BMP4, FOXC2, PITX2, PLXNA2, PTPN11

UMLS: C4048228
